# azole transmembrane transport

Organism: Aspergillus nidulans FGSC A4
Source: Gene Ontology annotations
Aspect: biological process
Evidence codes: IEA electronic annotation

The directed movement of azoles, heterocyclic compounds found in many biologically important substances, across a lipid bilayer, across a membrane.

Genes annotated directly: involved in, IEA (16):
- ANIA_00771 (pleiotropic drug resistance family ABC transporter)
- ANIA_01174 (uncharacterized protein)
- ANIA_03247 (uncharacterized protein)
- ANIA_03329 (uncharacterized protein)
- ANIA_03608 (ABC transporter protein AtrC)
- ANIA_03952 (putative ABC transporter)
- ANIA_04749 (pleiotropic drug resistance family ABC transporter)
- ANIA_08344 (putative ABC multidrug transporter)
- ANIA_08813 (putative ABC transporter)
- ANIA_08892 (putative ABC multidrug transporter)
- ANIA_09344 (uncharacterized protein)
- ANIA_10949 (pleiotropic drug resistance family ABC transporter)
- atrA (protein kinase MEC1)
- atrB
- atrD
- atrF (ABC drug exporter AtrF)

Further genes annotated to more specific terms (4):
- ANIA_04477 (putative amino acid transporter)
- ANIA_07955 (protein furG)
- ANIA_10338 (putative amino acid transporter)
- tpc1

Identifier: GO:0045117
Parent terms: is a transmembrane transport; is a nitrogen compound transport
Child terms with annotated genes: thiamine transmembrane transport (1); L-histidine transmembrane transport (2); 5-amino-1-ribofuranosylimidazole-4-carboxamide transmembrane transport (1)
